Organism: Homo sapiens
Source: ChEA3 tissue library, upper GI
Content: genes co-expressed with the factor in samples of this tissue

Co-expressed genes (300):
RPS24P17 ABCG4 SERTM1 VAMP2 GJC3 RPL6P8 EIF4A1P9 RPS2P55 TMEM121 CGA C1orf146 RP11-54D18.4 RP11-889L3.4 MS4A14 NPY1R RPL18AP16 RP3-468K18.5 SPAG11B FRG2 CRBN PDXP PGM3 RPS4XP7 AKR1B10P2 GAGE10
RP11-307I14.2 RPL23AP3 TCEAL5 RPS18P13 KCNK3 PPY USPL1 RP3-399J4.2 TIMM10 NARS2 AMN1 TSPYL4 ZNF644 TMEM121B BCAS2P2 CCDC106 MLST8 RP11-722G7.1 AL132640.1 MPPE1 PMS2P10 RPL30P4 UBA52P8 MTMR7 RPS27P27
SMIM10 C1orf21 NKAIN1 ASB12 FDPSP8 SCML1 NPM1P25 RP11-256K7.1 TUBB4A CCDC184 NEFL DDR2 LDLRAD3 PALM2AKAP2 RAB2A KIF28P B4GAT1 PHF24 ADGRB2 RPL21P127 ARB2A TCEAL4 RP11-393I2.2 ATL1 PRR36
MTCO1P25 AJAP1 AC136612.1 ESYT3 AC006011.4 SCN3B RPL30P12 TEFM EXOC1 CCNE2 RP11-17M15.2 SLC39A10 MTG2 IGFN1 GARIN6 CLCN3P1 ZNF500 KRT8P12 NAP1L3 RP11-545E8.1 GBE1 RPL7P50 AGBL3 NAXE CEND1
OR7E29P TCEAL2 SLC23A1 PIGC LEAP2 OGFOD1 RP11-731J8.1 PRAF2 FAM149B1 GDAP1 CRMP1 MYL12AP1 SPESP1 ARG2 SLC6A15 NACA4P KRABD3 B4GALNT4 LANCL3 TRIM67 HESX1 MAPK8IP2 CTD-2515H24.1 GRIK5 IFNW1
YIF1A AUH LSM5 POU6F1 RBM24 SMIM29 ITGA8 COPG2 NPY EXOSC1 RP11-434D2.9 ARPP21 PRL PGM2L1 AC060834.2 RP11-151H2.3 PPP1R17 RP11-344P13.3 USP9YP13 SCG2 HCRT TAAR3P ASB9 TDRD1 RTN1
PPIL3 PLIN2 COPS7B RET GPR158 MFAP2 CBLN1 SDE2 SCML2 VASH2 FAM161B ZNF691 LSM14A PAFAH1B3 PKDCC DIPK2A PCDHB8 PTBP2 SCN2A KLHDC10 PRRT4 DMAC1 KRT40 CAMLG ZNF112
RP11-451M19.2 GNPDA2 PPP2R5C MTMR9 BLOC1S1 AC104634.3 SORCS3 RP11-466H18.1 RP11-677N16.1 TRMT1L PDIK1L RPS7P6 SYT4 KLF2P2 LRRN3 SYT11 RPS23P1 APLP1 RPL23AP52 XXYLT1 ATP5F1BP1 ANKRD30BP2 CFDP1 GAS2 ZNF670
CLVS2 RP11-175B9.3 DYNC1LI2 BEX1 DPYSL4 BEX4 GNB4 DENND10 SGCB FBXL9P ALPL RP11-578O24.2 NDRG3 GAP43 ACAT1 VIP CITED1 CENPO AC073551.1 RIMBP2 MSRB2 RP11-108B14.4 FRMPD3 ZNF536 CDK5R1
ORMDL1 RLF KCNN3 PCDH15 PPP2CB RGL1 COL26A1 CAMK2D ANKRD36C CPNE3 TMEM35A ZDHHC8BP FIMP1 DNAI2 SUPT20HL1 SWT1 FBXO24 LCTL SWI5 YEATS4 GSTA4 CD200 ETFRF1 PAK5 OR7E46P
DIRAS3 SMUG1 CLK1 MECR RP11-486G15.1 RNF34 RP11-804H8.5 PHB1P10 MLH1 PRKN BMP8B RP11-165H4.2 PDGFRL CDKL2 AC010733.5 FRMD1 CRIP3 RP11-101E5.7 MAPK7 PRKCE HNF4GP1 FSIP1 RP11-7G12.1 MINDY1 TMSB15A
DACH1 SLC4A1APP1 MSANTD3-TMEFF1 ZFR2 DCTN3 DNAJC8 KIAA1143 RPAIN RBMS3 HTR1F ZNF415 MRPL23 MAPT ST13P5 RP11-58A11.2 RP11-756P10.3 PBLD MRTO4 MAP1B OCIAD1 NCAM2 RP11-435I10.4 HEXB AC090804.1 PDCD2

Transcription factor: ZNF25 (zinc finger protein 25)
